Organism: Saccharomyces cerevisiae S288C
Source: Gene Ontology annotations
Aspect: molecular function
Evidence codes: EXP inferred from experiment; IBA biological aspect of ancestor; IDA direct assay; IEA electronic annotation; IMP mutant phenotype; ISS sequence or structural similarity

Genes annotated directly (16):
- RRD1 (peptidylprolyl isomerase RRD1): enables, IDA PMID:16380387; IEA; IBA
- FPR2 (peptidylprolyl isomerase family protein FPR2): enables, IDA PMID:1380159; IEA; IBA
- CWC27 (putative peptidylprolyl isomerase CWC27): enables, IEA
- CPR5 (peptidylprolyl isomerase family protein CPR5): enables, IEA; IBA; ISS PMID:8377189
- FPR1 (peptidylprolyl isomerase FPR1): enables, IDA PMID:1996117; IEA; IBA
- FPR4 (peptidylprolyl isomerase FPR4): enables, IDA PMID:14981505; IDA PMID:16959570; EXP PMID:23888048; IEA; 1 more
- CPR4 (peptidylprolyl isomerase family protein CPR4): enables, IEA; IBA; ISS PMID:9371805
- CPR3 (peptidylprolyl isomerase CPR3): enables, IDA PMID:7603990; IEA; IBA
- CPR6 (peptidylprolyl isomerase CPR6): enables, IDA PMID:10942767; IDA PMID:9191025; IEA; IBA
- FPR3 (peptidylprolyl isomerase FPR3): enables, IDA PMID:7525596; IDA PMID:7925954; IDA PMID:8051210; IEA; 1 more
- ESS1 (peptidylprolyl isomerase ESS1): enables, IDA PMID:15728580; IMP PMID:15728580; IDA PMID:9867817; IEA; 1 more
- RRD2 (peptidylprolyl isomerase RRD2): enables, IDA PMID:16380387; IEA; IBA
- CPR8 (peptidylprolyl isomerase family protein CPR8): enables, IEA; IBA; ISS PMID:9371805
- CPR2 (peptidylprolyl isomerase CPR2): enables, IDA PMID:1761234; IEA; IBA
- CPR1 (peptidylprolyl isomerase CPR1): enables, IDA PMID:2687115; IEA; IBA
- CPR7 (peptidylprolyl isomerase CPR7): enables, IDA PMID:10942767; IEA; IBA

GO term: peptidyl-prolyl cis-trans isomerase activity
Catalysis of the reaction: peptidyl-proline (omega=180) = peptidyl-proline (omega=0).
Identifier: GO:0003755
Synonyms: cis-trans proline isomerase activity
Parent terms: is a cis-trans isomerase activity; is a catalytic activity, acting on a protein
